Compound: ADEFOVIR DIPIVOXIL
Species: Homo sapiens
Database: DSigDB
Evidence: PubChem bioassay activity

Targets (3):
- DRD3 (dopamine receptor D3)
- EHMT2 (euchromatic histone lysine methyltransferase 2): Potency 6.3096 uM
- NFE2L2 (NFE2 like bZIP transcription factor 2): Potency 2.113 uM; Ratio Potency (uM) 3.75751 uM
